Set: Abnormal Spike Wave Discharge MP:0008840
Species: Mus musculus
Database: Enrichr library MGI Mammalian Phenotype Level 4 2024
Set type: genes associated with a phenotype
Resource: http://www.informatics.jax.org/

Genes (22):
Adra2a Lgi1 Gabra1 Hcn2 Hdac4 Elavl3 Scn1a Slc10a4 Ube3a Atp1a3 Cacna1g Lhx6 Arx Gnao1 Cacna2d2 Celf4 Gnb1 Cacna1a Ap3d1 Gria4 Kcnh3 Scn8a
